# GTEx SalivaryGland 20-29 vs 40-49

Organism: Homo sapiens
Source: Enrichr library GTEx Aging Signatures 2021
Set type: genes differentially expressed between older and younger samples
Resource: https://gtexportal.org/

Up-regulated or higher (250):
CES1P1, TNN, HSD52, WFDC12, LOC100509620, APOBEC3A, LEP, MEIOSIN, ANGPTL8, LOC730338, EPGN, PAX1, LINC03040, PPP1R8P1, DKK4, OPRK1, SHISA3, LOC644090, GPR171, SULT1E1, LOC100129540, AADACP1, MXRA5Y, RD3, SLURP1,
LGALS12, STON1-GTF2A1L, CD40LG, LINC01250, HS3ST6, SACK1C, GAL3ST3, NPY2R, FAM163B, UPK1A, MTATP6P26, ARHGAP40, OR2L13, CALHM1, KRT85, MYOC, IL22, DCT, CYP24A1, RPL10P8, UNC5D, GAD2, BPIFA1, FGFBP1, SLC7A10,
MAPT-IT1, LOC400710, KRT16, PLA2G3, DIO3, TRPM1, WFDC5, PRKAR1AP1, CHL1-AS1, LINC01873, SLC7A3, RPL21P3, XIST, GAS2L2, LORICRIN, PI3, MIR31HG, SLC24A5, FMR1NB, PCDH11X, RNU4-2, APOF, TIFAB, LMAN1L, RNY4P19,
KLK12, BPIFB6, CTNNA1-AS1, CFHR3, SBSN, IL10, CARD17P, RN7SL219P, SLC9A3P3, LOC100506422, TMEM238L, NGF-AS1, TGM7, UGT1A10, BCHE, TYRP1, RBP4, GRM8, CACNG2, LOC105372990, TMEM132C, CD1A, KIRREL2, TTC39C-AS1, LOC100419679,
INS, GJB4, PNLIPRP3, LRP1B, H1-4, LOC101928850, LINC02004, CT45A11P, KRT1, CIDEA, ADCYAP1, SPMAP2, OR6E1P, LOC102724428, LOC100128325, BANCR, XXYLT1-AS2, AACSP1, RGS4, ADH4, IZUMO1R, CYP26A1, CAMP, ATP12A, CXCL9,
KRT79, ODF4, LINC02301, CIDEC, P2RX2, KRT33A, PVALEF, LINC01844, LIPE, KAT7P1, ANGPTL5, LINC00892, KRTDAP, LCN8, CASP14, GSTT2, LINC01068, RPS26P21, NAT8, LOC100507250, TSIX, LEPR, BCRP8, LIX1, LRRC18,
RPL18P10, RMST, PRICKLE2-AS3, PPIAP28, CPLX3, CEACAM5, LCE1C, PPIAP51, PTGS2, KRT2, CTLA4, CYP3A7, CYP2F1, H1-3, UNC5B-AS1, IL36G, UGT1A7, ISM2, SLC19A3, PLIN1, DSCAM-AS1, ARSF, GABRA3, NELL1, LRCOL1,
CYP3A5, RPL32P1, SEMG1, ICOS, CCR4, IL21R-AS1, RPL21P83, MCHR1, LMO3, LGALS7B, B3GNT6, LINC00928, CD1B, TRAT1, CD1E, SPINK8, DSG1, TEX101, SEPTIN9-DT, ADIPOQ, DPYD-AS1, MYCBP2-AS2, CRABP1, OMP, LINC02570,
CES1, SERPINB11, RN7SL263P, TRARG1, HLA-DPB2, IL17C, TCL1A, S100A7, RPS6P17, IL1B, ACER1, RPL17P24, CCL20, GP2, IL9R, ADIPOQ-AS1, MPHOSPH10P3, CD207, FLG2, EEF1A1P23, AADAC, PTH, KRT15, PTPRD-AS1, LCE1B,
PRR29-AS1, SLITRK3, NKAIN4, KRT24, CSF3, HEPACAM, TGM5, SCGB2A2, CYP4F22, LHFPL4, HMGCS2, LOC101929457, RPL35AP29, PRSS3, OR2A2, ARMS2, NPIPA5, BHLHE22, HNRNPMP1, PURPL, CCDC144NL, PCK1, CD1C, VN1R20P, IL40

Down-regulated or lower (250):
LINC00165, MYF6, FNDC8, KIAA2012-AS1, CCDC175, ZFY-AS1, CT83, LOC285097, ANKRD26P4, CHCT1, RNF148, ST18, TMSB4Y, SERPINE3, FREM3, BOLL, TXLNGY, SH2D4B, PGK2, CABS1, PRM1, LYPD1, LINC01797, ZIM2, RPL23AP23,
ZFP57, CNMD, NXPE2, LOC645485, MYH6, EIF1AY, CSN3, LOC101059915, VSTM1, UBQLN3, LINC01806, LOC100288683, CT55, ADARB2-AS1, KDM5D, ANXA10, GSTA2, OR1H1P, LINC01152, KRT8P36, MYLK3, PRM2, RAD21L1, LOC101928834, MMP7,
LOC100859919, CLLU1, OR2B8, SPP1, FRMD5, MUC7, TEX55, MYO16-AS1, ASB10, APOC1, LINC01191, BMF, ACRV1, FAM9C, RPS4Y1, KRT18P48, TBC1D3D, CCT8L2, MMP12, LINC00939, C1orf146, KRTAP2-3, LOC101929626, GH1, TOMM20L,
KLKP1, YIPF7, FOXD4L4, VTCN1, GDF5, TMCO2, LOC100507477, TBC1D3, CXCL5, KCNA7, SDS, SMCP, BTBD18, VGLL2, UROC1, RFTN1P1, CGA, LINC02133, KRTAP5-AS1, LEMD1-AS1, PRL, THBS1, C10orf90, GOLGA2P9, FANCD2OS,
LINC01058, MROH2B, TBL1Y, RN7SL487P, AKAP4, LINC01910, RGS7, FEM1AP2, RWDD3-DT, COLEC10, GYG2P1, ROPN1, LOC101927237, DSCAS, LOC101928438, LNROP, HTR3A, LOC440895, RPL7AP44, HCP5B, RNU6-890P, NDST1-AS1, C5orf46, MTUS1-DT, PSG5,
LINC00303, FAM170A, FSHB, USP9Y, ACTC1, KRT8P8, GPAA1P1, LINC02172, TLX1NB, ITLN2, DPPA2P1, FBXO40, TEX44, CST1, LOC100506274, SSTR5-AS1, LINC02453, LINC00278, PSG8, GSTM1, CLDN3, LINC02313, ZFY, ALG1L9P, CACNG8,
FOLR3, MYPN, GTSF1L, AMTN, TTTY14, KRT8P49, APCS, PRKY, TENT5D, GOLGA8F, RPL7P50, ESM1, OR7C1, LOC107985433, SLC6A7, MMP10, RN7SL192P, BCORP1, MGAM2, FABP1, OR10Q1, ADAMTS7P4, FDCSP, LRRN4, NPIPB15,
MYBPH, MMP1, LINC01559, GLRA3, DDX3Y, SLC34A2, LRRTM3, WT1, G6PC2, HOXC13-AS, C10orf71, KCNH2, MAJIN, AGBL1, KCNH5, DPP4-DT, TUSC8, TCP11, HORMAD2-AS1, PLD5, ODAM, DRC5, LINC02160, NAP1L4P3, TEX38,
SLC22A16, TTTY10, GRM5, LINC01016, SAXO1, KERA, XAGE2, NRAP, LOC283387, LINC00942, BMPR1AP1, LOC101929719, MOBP, TRIM54, PRB3, MYH1, GDF3, TNP1, ARHGEF38, MIR2052HG, LOC100128601, OTX2, LINC01514, NLGN4Y, SOX11,
ADAM29, LOC105369187, LOC100288570, LINC02869, BOD1L2, ARPP21, RPL17P48, GNAO1-DT, MTCO3P20, DUX4L27, FOLH1, HMGB4, RHD, CATIP, PROM1, PRSS41, TUBB3, ACOT12, LINC01364, LOC100132686, HSPB3, KRT7, UTY, TMEM174, LINC01606
